Curated Gene Ontology annotations of one organism
Evidence codes: EXP inferred from experiment; IDA direct assay; IMP mutant phenotype; ISS sequence or structural similarity

(+)-thujopsene synthase activity (molecular function, GO:0102879)
- TPS14b (Sesquiterpene synthase 14b): enables, EXP PMID:21818683

(-)-E-beta-caryophyllene synthase activity (molecular function, GO:0080016)
- TPS12 (Sesquiterpene synthase 12): enables, EXP PMID:21818683

(E)-beta-ocimene synthase activity (molecular function, GO:0034768)
- TPS17 (Terpene synthase 17): enables, EXP PMID:21818683
- TPS12: enables, EXP PMID:21818683

3',4',5'-trimethylmyricetin 7-O-methyltransferase activity (molecular function, GO:0102439)
- MOMT2 (Myricetin 7/4'-O-methyltransferase 2): enables, IDA PMID:21343428

3-methylquercetin 3'-O-methyltransferase activity (molecular function, GO:0102445)
- MOMT1 (Myricetin 3'/5'-O-methyltransferase 1): enables, EXP PMID:21343428

3-methylquercitin 7-O-methyltransferase activity (molecular function, GO:0030757)
- MOMT2: enables, IDA PMID:21343428

RNA binding (molecular function, GO:0003723)
- eIF4E (Eukaryotic translation initiation factor 4E-1): enables, IDA PMID:26850324

alpha-humulene synthase activity (molecular function, GO:0080017)
- TPS12: enables, EXP PMID:21818683

beta-acoradiene synthase activity (molecular function, GO:0102882)
- TPS14a (Sesquiterpene synthase 14a): enables, EXP PMID:21818683
- TPS14b: enables, EXP PMID:21818683

endo-alpha-bergamotene synthase activity (molecular function, GO:0102060)
- TPS17: enables, EXP PMID:21818683

flavone 3'-O-methyltransferase activity (molecular function, GO:0102822)
- MOMT1: enables, IDA PMID:21343428

gamma-terpinene synthase activity (molecular function, GO:0102903)
- TPS17: enables, EXP PMID:21818683

isorhamnetin 3-O-methyltransferase activity (molecular function, GO:0102444)
- MOMT3 (Myricetin 3-O-methyltransferase 3): enables, EXP PMID:22711283

kaempferide 3-O-methyltransferase activity (molecular function, GO:0102451)
- MOMT3: enables, EXP PMID:22711283

kaempferide 7-O-methyltransferase activity (molecular function, GO:0102450)
- MOMT2: enables, IDA PMID:21343428

kaempferol 3-O-methyltransferase activity (molecular function, GO:0102449)
- MOMT3: enables, IDA PMID:22711283

kaempferol 4'-O-methyltransferase activity (molecular function, GO:0033803)
- MOMT2: enables, IDA PMID:21343428

laricitrin 5'-O-methyltransferase activity (molecular function, GO:0070448)
- MOMT1: enables, EXP PMID:21343428

myrcene synthase activity (molecular function, GO:0050551)
- TPS9 (Terpene synthase 9): enables, EXP PMID:21818683
- TPS17: enables, EXP PMID:21818683
- TPS14a: enables, EXP PMID:21818683
- TPS12: enables, EXP PMID:21818683
- TPS14b: enables, EXP PMID:21818683

myricetin 3'-O-methyltransferase activity (molecular function, GO:0033799)
- MOMT1: enables, IDA PMID:21343428

myricetin 7-O-methyltransferase activity (molecular function, GO:0102435)
- MOMT2: enables, IDA PMID:21343428

quercetin 3-O-methyltransferase activity (molecular function, GO:0030755)
- MOMT3: enables, IDA PMID:22711283

quercetin 7-O-methyltransferase activity (molecular function, GO:0102432)
- MOMT2: enables, IDA PMID:21343428

rhamnetin 3'-O-methyltransferase activity (molecular function, GO:0102447)
- MOMT1: enables, IDA PMID:21343428

rhamnetin 3-O-methyltransferase activity (molecular function, GO:0102446)
- MOMT3: enables, EXP PMID:22711283

rhamnetin 4'-O-methyltransferase activity (molecular function, GO:0102448)
- MOMT2: enables, IDA PMID:21343428

syringetin 3-O-methyltransferase activity (molecular function, GO:0102442)
- MOMT3: enables, EXP PMID:22711283

syringetin 7-O-methyltransferase activity (molecular function, GO:0102441)
- MOMT2: enables, IDA PMID:21343428

terpene synthase activity (molecular function, GO:0010333)
- TPS9: enables, IDA PMID:21818683
- TPS17: enables, IDA PMID:21818683
- TPS14a: enables, IDA PMID:21818683
- TPS12: enables, IDA PMID:21818683
- TPS14b: enables, IDA PMID:21818683

translation initiation factor activity (molecular function, GO:0003743)
- eIF4E: enables, IDA PMID:26850324

valencene synthase activity (molecular function, GO:0102905)
- TPS17: enables, EXP PMID:21818683

defense response to virus (biological process, GO:0051607)
- eIF4E: involved in, IMP PMID:26850324; involved in, ISS

flavonoid biosynthetic process (biological process, GO:0009813)
- MOMT3: involved in, IDA PMID:22711283
- MOMT2: involved in, IDA PMID:21343428
- MOMT1: involved in, IDA PMID:21343428

terpenoid biosynthetic process (biological process, GO:0016114)
- TPS9: involved in, IDA PMID:21818683
- TPS17: involved in, IDA PMID:21818683
- TPS14a: involved in, IDA PMID:21818683
- TPS12: involved in, IDA PMID:21818683
- TPS14b: involved in, IDA PMID:21818683

translational initiation (biological process, GO:0006413)
- eIF4E: involved in, IDA PMID:26850324

cytoplasm (cellular component, GO:0005737)
- eIF4E: located in, ISS

nucleus (cellular component, GO:0005634)
- eIF4E: located in, ISS

Organism: Solanum habrochaites
